Gene set: HDAC2
Organism: Homo sapiens
Source: Harmonizome dataset MSigDB Cancer Gene Co-expression Modules
Set type: co-expressed gene
Association: gene-gene associations by co-expression of genes across collections of microarray samples
Measurement: gene expression by microarray or RNA-seq
histone deacetylase 2. This gene product belongs to the histone deacetylase family. Histone deacetylases act via the formation of large multiprotein complexes, and are responsible for the deacetylation of lysine residues at the N-terminal regions of core histones (H2A, H2B, H3 and H4). This protein forms transcriptional repressor complexes by associating with many different proteins, including YY1, a mammalian zinc-finger transcription factor. Thus, it plays an important role in transcriptional regulation, cell cycle progression and developmental events. Alternative splicing results in multiple transcript variants. [provided by RefSeq, Apr 2010] (NCBI Entrez Gene Database, 3066)
Link: http://www.broadinstitute.org/gsea/msigdb/cards/MORF_HDAC2

Genes (277):
AATF, ABCF1, ACAP2, ACTL6A, ACTR3, AFG3L2, AHSA1, AIMP2, AKR7A2, ANAPC5, ANKRD17, ANP32A, ANXA7, AP3S1, ARFGEF1, ATG12, ATP5MC3, ATP5PF, ATP5PO, ATXN10, BAZ1B, BMS1, BUB1, BUB1B, BUB3,
BZW1, C6orf62, CAD, CAMKK2, CAPZA1, CCT2, CCT4, CCT5, CDK11A, CDK2, CEBPZ, CHAF1A, CHERP, CLNS1A, CLTC, CNBP, CNOT3, COPS5, COQ9, CS, CTDNEP1, CUL1, CYCS, DARS1, DCTD,
DDX18, DDX19A, DDX19B, DDX39A, DDX46, DEK, DFFA, DGKZ, DGUOK, DKC1, DLD, DNAJC11, DNAJC8, DNAJC9, DNMT1, DOCK3, DRG1, DUT, EDC4, EI24, EIF1AX, EIF2S2, EIF3I, EIF3M, EIF4E,
EIF4EBP2, EIF4H, EPRS1, ESD, ETF1, F8A1, FAM120A, FBXW11, FH, FIBP, FUS, G3BP1, G3BP2, GARS1, GCN1, GNB1, GNG5, GNL2, GOT2, GPAA1, GPN1, GTF2A2, H2AZ1, HADH, HADHB,
HAT1, HCCS, HCFC1, HDAC1, HDAC2, HDDC2, HMGN4, HNRNPA2B1, HNRNPAB, HNRNPD, HNRNPM, HNRNPR, HNRNPU, HSPA8, HSPA9, HSPE1, IARS1, ICE1, IDH3G, IFRD1, ILF2, ILF3, IMMT, KARS1, KHDRBS1,
KHSRP, KRIT1, LRPPRC, LSM2, LYPLA1, MAGOH, MAP2K2, MARS1, MCFD2, MCM2, MCM6, MDH1, METAP1, MFAP1, MLEC, MMS19, MRPL9, MRPS18B, MRPS27, MSH2, MTA1, MTCP1, MTDH, MTIF2, MTREX,
MTX2, NAE1, NCBP2, NDUFAF1, NDUFB3, NDUFC1, NDUFV1, NELFA, NNT, NONO, NSD2, NSDHL, NUDC, NUFIP1, NUP188, NUP62, PABPC4, PABPN1, PAPSS1, PDHB, PMEL, POLE3, POLR2A, POLR2C, POLR2I,
POM121, PPM1G, PPP1CC, PPP2CA, PPT1, PRDX3, PREP, PRKAG1, PRKDC, PRPF31, PRPF8, PRPS2, PSMB2, PTDSS1, PTGES3, PWP1, R3HDM1, RAD21, RAD23A, RAD54L, RANBP1, RBMX, RCHY1, RFC4, RNF126,
RNF44, RNPEP, RPA1, RPA2, RPN1, RRM1, RTN4, RUVBL2, SAFB, SART3, SDHA, SDHB, SEC24C, SEC63, SEM1, SERBP1, SERP1, SET, SGTA, SLBP, SMNDC1, SNRNP200, SNRPA, SNRPE, SOD1,
SON, SRP9, SRRM1, SRSF1, SSB, SSBP1, SSRP1, STARD7, STK24, SUCLA2, SUMO1, TARDBP, TARS1, TCEA1, TCERG1, TFAP4, TFDP1, TGDS, THOC2, TIAL1, TM9SF2, TM9SF4, TNPO3, TOMM70, TRAPPC3,
TREX2, TUFM, TXLNA, TXNL4A, U2AF1, UBA2, UBE2E1, UNG, UQCRC2, USP1, VBP1, VDAC1, VDAC2, VDAC3, VPS26A, XPO1, XPO6, XPO7, XPOT, XRCC5, YARS1, YWHAQ, ZBTB35, ZMYM4, ZPR1,
ZWINT, ZZZ3
